# SAM-315

Organism: Homo sapiens
Source: Probes & Drugs

Targets (4):
- HTR1A (5-hydroxytryptamine receptor 1A): cellular pActivity 6.24
- HTR2B (5-hydroxytryptamine receptor 2B): cellular pActivity 6.63
- HTR6 (5-hydroxytryptamine receptor 6): cellular pActivity 8.43
- HTR7 (5-hydroxytryptamine receptor 7): cellular pActivity 5.81
